Idiopathic Generalized Epilepsy 8
Rattus norvegicus, Rat Genome Database disease ontology annotations

An idiopathic generalized epilepsy that has material basis in heterozygous mutation in the CASR on chromosome 3q13.3-q21.1.

Identifier: DOID:9009313
Synonyms: EIG8
Parent terms: is a Idiopathic Generalized Epilepsy
Evidence codes: ISO sequence orthology

Genes annotated directly (1):
- Casr (calcium-sensing receptor): ISO from ClinVar PMID:11013439 | susceptibility, ISO from OMIM
